athp-1 (PHD-type domain-containing protein) (part 6 of 6)
Caenorhabditis elegans, TF2DNA, genes with a predicted binding site upstream

Predicted targets, continued:
ugt-31, ugt-32, ugt-33, ugt-35, ugt-37, ugt-38, ugt-39, ugt-4, ugt-40, ugt-41, ugt-42, ugt-43, ugt-44, ugt-45, ugt-46, ugt-47, ugt-48, ugt-49, ugt-5, ugt-51, ugt-52, ugt-53, ugt-54, ugt-55, ugt-56,
ugt-57, ugt-58, ugt-59, ugt-6, ugt-60, ugt-62, ugt-63, ugt-64, ugt-65, ugt-66, ugt-67, ugt-7, ugt-8, ugt-9, ugtp-1, ula-1, ule-2, ule-3, ule-4, ulp-1, ulp-2, ulp-3, ulp-4, umps-1, unc-1,
unc-103, unc-104, unc-105, unc-108, unc-11, unc-115, unc-119, unc-120, unc-122, unc-13, unc-130, unc-16, unc-17, unc-18, unc-2, unc-22, unc-24, unc-25, unc-26, unc-27, unc-3, unc-30, unc-31, unc-34, unc-36,
unc-37, unc-38, unc-39, unc-4, unc-40, unc-41, unc-42, unc-43, unc-44, unc-45, unc-46, unc-47, unc-49, unc-5, unc-50, unc-51, unc-52, unc-53, unc-54, unc-55, unc-57, unc-58, unc-61, unc-62, unc-63,
unc-64, unc-68, unc-69, unc-7, unc-70, unc-71, unc-73, unc-75, unc-77, unc-78, unc-79, unc-8, unc-83, unc-84, unc-85, unc-86, unc-87, unc-9, unc-93, unc-94, unc-95, unc-96, uncp-18, ung-1, unk-1,
upb-1, upp-1, urb-1, uri-1, urm-1, usip-1, uso-1, usp-14, usp-3, usp-33, usp-39, usp-4, usp-46, usp-48, usp-5, usp-50, usp28, utp-11, utp-14, utp-20, uvs-1, vab-1, vab-10, vab-15, vab-19,
vab-2, vab-23, vab-3, vab-7, vab-8, vab-9, valv-1, vamp-7, vap-1, vap-2, vars-1, vav-1, VB0393L.2, VB0395L.1, VC27A7L.1, vdac-1, vem-1, ven-1, vep-1, vep-2, ver-1, ver-2, ver-3, ver-4, vet-1,
vet-2, vet-6, VF13D12L.3, vgln-1, vglu-2, vglu-3, vha-1, vha-10, vha-14, vha-15, vha-16, vha-17, vha-18, vha-19, vha-2, vha-20, vha-3, vha-4, vha-5, vha-6, vha-7, vha-8, vha-9, vhl-1, vhp-1,
viln-1, viro-2, vit-1, vit-2, vit-4, vkmt-1, VM106R.1, vms-1, vnut-1, vpat-1, vpr-1, vps-11, vps-13A, vps-13D, vps-15, vps-16, vps-18, vps-2, vps-20, vps-22, vps-24, vps-26, vps-32.1, vps-32.2, vps-33.1,
vps-33.2, vps-34, vps-35, vps-36, vps-37, vps-39, vps-4, vps-41, vps-50, vps-51, vps-52, vps-53, vps-60, vps-72, vps-8, vrk-1, vsra-1, vti-1, vtip-1, vwa-8, VY10G11R.1, VY35H6BL.1, VY35H6BL.2, VZK822L.2, W01A11.1,
W01A11.7, W01A8.2, W01A8.8, W01B11.1, W01B11.6, W01B6.4, W01B6.5, W01C8.1, W01C8.5, W01C9.1, W01C9.2, W01D2.3, W01D2.6, W01F3.2, W01G7.4, W01H2.2, W02A2.8, W02A2.9, W02B12.1, W02B12.12, W02B12.13, W02B12.16, W02B3.3, W02B3.4, W02B3.7,
W02D3.12, W02D3.4, W02D7.11, W02D7.12, W02D7.4, W02D7.5, W02D7.8, W02D7.9, W02D9.2, W02D9.4, W02D9.7, W02D9.8, W02D9.9, W02G9.4, W02H3.3, W02H5.1, W02H5.10, W02H5.11, W02H5.12, W02H5.2, W02H5.5, W02H5.9, W03A5.1, W03A5.2, W03A5.4,
W03B1.1, W03B1.5, W03C9.1, W03C9.2, W03C9.5, W03C9.6, W03C9.8, W03D2.11, W03D2.6, W03D2.9, W03D8.1, W03D8.11, W03D8.2, W03D8.3, W03D8.5, W03D8.7, W03D8.9, W03F11.4, W03F11.5, W03F8.4, W03F8.6, W03F9.1, W03F9.11, W03F9.2, W03F9.3,
W03F9.9, W03G1.2, W03G1.8, W03G11.2, W03G11.3, W03G9.10, W03G9.5, W03G9.9, W04A4.2, W04A4.3, W04A4.6, W04A8.1, W04A8.2, W04A8.4, W04A8.5, W04A8.6, W04A8.9, W04B5.1, W04B5.2, W04B5.3, W04B5.6, W04C9.2, W04C9.4, W04C9.5, W04C9.6,
W04D2.4, W04E12.2, W04E12.3, W04E12.4, W04E12.5, W04E12.9, W04G3.10, W04G3.11, W04G3.12, W04G3.13, W04G3.5, W04G5.10, W04G5.16, W04G5.3, W04G5.4, W04G5.5, W04G5.8, W04G5.9, W04H10.1, W04H10.2, W04H10.5, W05B10.3, W05B10.4, W05B2.2, W05B5.1,
W05E10.2, W05E10.5, W05F2.3, W05F2.4, W05F2.6, W05F2.7, W05F2.8, W05G11.2, W05H12.1, W05H12.2, W05H12.4, W05H5.2, W05H7.1, W05H7.2, W05H9.2, W05H9.3, W05H9.4, W06A11.4, W06A7.2, W06B4.1, W06B4.2, W06D11.1, W06D11.2, W06D11.3, W06D11.5,
W06D4.3, W06E11.1, W06F12.2, W06F12.3, W06G6.11, W06G6.12, W06G6.15, W06G6.17, W06G6.2, W06G6.20, W06G6.21, W06H8.2, W06H8.4, W06H8.6, W07A12.4, W07A12.8, W07B8.4, W07E11.1, W07E6.5, W07G1.7, W07G4.1, W07G4.7, W07G4.8, W08D2.11, W08E12.6,
W08E12.7, W08E12.9, W08F4.1, W08F4.10, W08F4.11, W08F4.12, W08F4.13, W08F4.3, W08F4.5, W08F4.7, W08G11.1, W08G11.3, W08G11.5, W09B6.4, W09B7.1, W09B7.2, W09B7.3, W09C2.10, W09C2.7, W09C2.8, W09C2.9, W09C3.1, W09C3.2, W09C3.3, W09C3.4,
W09C3.7, W09C3.8, W09C5.1, W09C5.12, W09D10.4, W09D10.5, W09D6.1, W09D6.4, W09D6.5, W09G12.10, W09G12.7, W09G12.8, W09G3.1, W09G3.7, W09G3.8, W09H1.1, W09H1.3, W09H1.4, W10C8.4, W10C8.5, W10C8.6, W10D9.1, W10D9.2, W10D9.3, W10G11.1,
W10G11.19, W10G11.2, W10G11.3, W10G6.1, W10G6.6, wac-1.2, wago-1, wago-10, wago-11, wago-2, wago-4, wago-5, wah-1, warf-1, wars-1, wbp-11, wbp-2, wbp-4, wdfy-2, wdfy-3, wdr-12, wdr-23, wdr-31, wdr-37, wdr-4,
wdr-46, wdr-48, wdr-5.1, wdr-5.2, wdr-60, wdr-62, wdr-83, wee-1.1, wee-1.3, wht-1, wht-2, wht-3, wht-5, wht-6, wht-7, wip-1, wnk-1, wrb-1, wrk-1, wrm-1, wrn-1, wrt-4, wrt-5, wrt-6, wrt-8,
wshc-2, wshc-4, wshc-5, wsp-1, wve-1, wwp-1, xbp-1, xbx-1, xbx-4, xbx-5, xdh-1, xnd-1, xol-1, xpa-1, xpb-1, xpc-1, xpf-1, xpg-1, xpo-2, xpo-3, xpo-7, xrn-2, xtr-1, xtr-2, Y102A11A.1,
Y102A11A.2, Y102A11A.3, Y102A11A.5, Y102A11A.9, Y102A5C.2, Y102A5C.36, Y102A5C.4, Y102A5C.40, Y102E9.3, Y102E9.5, Y102E9.6, Y102F5A.1, Y104H12D.2, Y105C5A.1, Y105C5A.1269, Y105C5A.1272, Y105C5A.1285, Y105C5A.15, Y105C5A.17, Y105C5A.26, Y105C5B.1, Y105C5B.11, Y105C5B.1413, Y105C5B.1418, Y105C5B.15,
Y105C5B.17, Y105C5B.18, Y105C5B.19, Y105C5B.20, Y105C5B.3, Y105C5B.8, Y105C5B.9, Y105E8A.1, Y105E8A.11, Y105E8A.13, Y105E8A.14, Y105E8A.2, Y105E8A.20, Y105E8A.21, Y105E8A.24, Y105E8A.27, Y105E8A.28, Y105E8A.29, Y105E8A.32, Y105E8B.11, Y105E8B.6, Y105E8B.7, Y105E8B.9, Y106G6A.4, Y106G6D.1,
Y106G6D.2, Y106G6D.3, Y106G6D.4, Y106G6D.8, Y106G6E.4, Y106G6E.8, Y106G6G.1, Y106G6G.2, Y106G6G.4, Y106G6G.6, Y106G6H.1, Y106G6H.13, Y106G6H.14, Y106G6H.16, Y106G6H.6, Y106G6H.8, Y106G6H.9, Y108F1.1, Y108F1.5, Y108G3AL.2, Y10G11A.1, Y10G11A.90, Y110A2AL.1, Y110A2AL.10, Y110A2AL.2,
Y110A2AL.3, Y110A2AL.4, Y110A2AL.5, Y110A2AL.7, Y110A2AL.9, Y110A2AM.4, Y110A2AR.1, Y110A7A.15, Y110A7A.21, Y110A7A.7, Y110A7A.9, Y111B2A.1, Y111B2A.12, Y111B2A.2, Y111B2A.21, Y111B2A.27, Y111B2A.9, Y113G7A.12, Y113G7A.13, Y113G7A.16, Y113G7A.22, Y113G7B.11, Y113G7B.12, Y113G7B.27, Y113G7B.28,
Y113G7C.1, Y116A8A.150, Y116A8A.2, Y116A8A.4, Y116A8A.6, Y116A8A.7, Y116A8B.1, Y116A8B.4, Y116A8C.1, Y116A8C.10, Y116A8C.19, Y116A8C.20, Y116A8C.23, Y116A8C.24, Y116A8C.25, Y116A8C.29, Y116A8C.3, Y116A8C.33, Y116A8C.37, Y116A8C.38, Y116A8C.43, Y116A8C.44, Y116A8C.463, Y116A8C.465, Y116A8C.467,
Y116A8C.49, Y116F11A.1, Y116F11A.3, Y116F11A.6, Y116F11B.11, Y116F11B.13, Y116F11B.14, Y116F11B.2, Y116F11B.6, Y116F11B.8, Y119C1A.1, Y119C1B.1, Y119C1B.12, Y119C1B.3, Y119D3B.14, Y119D3B.21, Y11D7A.10, Y11D7A.19, Y11D7A.5, Y11D7A.8, Y12A6A.1, Y13C8A.1, Y13C8A.2, Y14H12A.1, Y14H12A.2,
Y14H12B.2, Y15E3A.3, Y15E3A.5, Y16B4A.2, Y17D7B.2, Y17D7B.3, Y17D7B.4, Y17D7C.1, Y17D7C.2, Y17D7C.6, Y17G7B.12, Y17G7B.17, Y17G7B.18, Y17G7B.19, Y17G7B.21, Y17G7B.22, Y17G7B.23, Y17G7B.3, Y17G7B.8, Y17G9A.2, Y17G9A.3, Y17G9B.2, Y17G9B.4, Y17G9B.5, Y17G9B.8,
Y18D10A.11, Y18D10A.2, Y18D10A.21, Y18D10A.22, Y18D10A.23, Y18D10A.26, Y18H1A.11, Y18H1A.15, Y18H1A.2, Y18H1A.8, Y19D10A.1, Y19D10A.10, Y19D10A.11, Y19D10A.2, Y19D10A.5, Y19D10A.6, Y19D10A.8, Y19D10B.1, Y19D10B.4, Y19D10B.6, Y19D2B.1, Y19D2B.2, Y1A5A.1, Y1A5A.2, Y1B5A.1,
Y20C6A.1, Y20C6A.4, Y20F4.4, Y20F4.8, Y22D7AL.1, Y22D7AL.10, Y22D7AL.11, Y22D7AL.12, Y22D7AL.13, Y22D7AL.15, Y22D7AL.16, Y22D7AL.4, Y22D7AL.6, Y22D7AL.7, Y22D7AL.9, Y22D7AR.12, Y22D7AR.2, Y22D7AR.3, Y22D7AR.6, Y22D7AR.7, Y23B4A.1, Y23H5A.2, Y23H5B.2, Y23H5B.3, Y23H5B.5,
Y23H5B.7, Y23H5B.8, Y24D9A.6, Y24D9B.1, Y24F12A.1, Y25C1A.13, Y25C1A.14, Y25C1A.2, Y25C1A.6, Y25C1A.7, Y25C1A.8, Y26D4A.13, Y26D4A.17, Y26D4A.21, Y26E6A.2, Y26G10.1, Y26G10.4, Y26G10.5, Y26G10.6, Y27F2A.10, Y27F2A.11, Y27F2A.6, Y27F2A.9, Y2H9A.4, Y2H9A.6,
Y32B12A.4, Y32B12A.5, Y32B12B.1, Y32B12B.2, Y32B12B.8, Y32B12C.1, Y32B12C.3, Y32F6A.4, Y32F6A.5, Y32F6B.1, Y32G9A.10, Y32G9A.11, Y32G9A.12, Y32G9A.13, Y32G9A.2, Y32G9A.5, Y32G9B.1, Y32H12A.1, Y32H12A.6, Y32H12A.7, Y34B4A.2, Y34B4A.7, Y34D9A.3, Y34D9A.7, Y34D9A.8,
Y35H6.3, Y36E3A.2, Y37A1A.2, Y37A1A.3, Y37A1A.4, Y37A1B.7, Y37B11A.3, Y37D8A.16, Y37D8A.2, Y37D8A.25, Y37D8A.26, Y37D8A.3, Y37D8A.5, Y37D8A.6, Y37D8A.8, Y37E11AL.1, Y37E11AL.12, Y37E11AL.2, Y37E11AL.3, Y37E11AL.4, Y37E11AL.5, Y37E11AL.9, Y37E11AM.2, Y37E11AM.3, Y37E11B.1,
Y37E11B.5, Y37E11B.6, Y37E11B.7, Y37E3.17, Y37E3.19, Y37F4.1, Y37F4.2, Y37F4.3, Y37F4.4, Y37F4.5, Y37F4.6, Y37F4.7, Y37F4.8, Y37H2A.1, Y37H2A.12, Y37H2A.13, Y37H2A.14, Y37H2A.18, Y37H2A.7, Y37H2C.1, Y37H2C.4, Y37H9A.1, Y37H9A.2, Y37H9A.5, Y38A10A.11,
Y38A10A.7, Y38C1AA.1, Y38C1AA.6, Y38C1AA.7, Y38C1AB.1, Y38C1AB.3, Y38C1AB.5, Y38C1AB.7, Y38C1BA.1, Y38C1BA.4, Y38C9B.3, Y38E10A.1, Y38E10A.14, Y38E10A.17, Y38E10A.2, Y38E10A.20, Y38E10A.22, Y38E10A.24, Y38E10A.28, Y38E10A.3, Y38E10A.8, Y38E10A.9, Y38F1A.1, Y38F1A.2, Y38F1A.4,
Y38F1A.7, Y38F2AL.12, Y38F2AL.6, Y38F2AR.10, Y38F2AR.12, Y38F2AR.13, Y38F2AR.6, Y38H6A.1, Y38H6A.3, Y38H6A.5, Y38H6C.13, Y38H6C.15, Y38H6C.18, Y38H6C.20, Y38H6C.21, Y38H6C.23, Y38H6C.24, Y38H6C.25, Y38H6C.8, Y38H6C.9, Y38H8A.2, Y38H8A.4, Y38H8A.7, Y39A1A.16, Y39A1A.17,
Y39A1A.18, Y39A1A.2, Y39A1A.20, Y39A1A.21, Y39A1A.22, Y39A1A.24, Y39A1A.27, Y39A1A.3, Y39A3A.3, Y39A3A.4, Y39A3B.1, Y39A3B.3, Y39A3B.7, Y39A3CL.3, Y39A3CL.4, Y39A3CL.7, Y39B6A.1, Y39B6A.10, Y39B6A.13, Y39B6A.18, Y39B6A.25, Y39B6A.27, Y39B6A.29, Y39B6A.3, Y39B6A.30,
Y39B6A.34, Y39B6A.37, Y39B6A.41, Y39B6A.42, Y39B6A.43, Y39B6A.5, Y39B6A.69, Y39B6A.7, Y39C12A.9, Y39E4A.1, Y39E4B.11, Y39E4B.13, Y39E4B.5, Y39E4B.6, Y39F10A.2, Y39F10A.3, Y39F10C.1, Y39F10C.2, Y39F10C.3, Y39G10AL.1, Y39G10AR.15, Y39G10AR.16, Y39G10AR.32, Y39G10AR.9, Y39G8B.1,
Y39G8B.10, Y39G8B.5, Y39G8B.7, Y39G8B.9, Y39G8C.2, Y39H10B.2, Y39H10B.3, Y40A1A.1, Y40A1A.2, Y40B10A.4, Y40B10A.5, Y40B10A.9, Y40B10B.1, Y40B1A.2, Y40B1B.7, Y40C5A.4, Y40C7B.1, Y40C7B.3, Y40C7B.4, Y40C7B.5, Y40H4A.2, Y40H7A.10, Y40H7A.11, Y40H7A.2, Y40H7A.3,
Y40H7A.4, Y40H7A.9, Y41C4A.11, Y41C4A.17, Y41C4A.7, Y41C4A.8, Y41C4A.9, Y41D4A.3, Y41D4A.4, Y41D4A.6, Y41D4A.7, Y41D4B.1, Y41D4B.11, Y41D4B.15, Y41D4B.17, Y41D4B.4, Y41D4B.6, Y41E3.18, Y41E3.19, Y41E3.22, Y41E3.461, Y41E3.8, Y41G9A.5, Y41G9A.6, Y42A5A.1,
Y42A5A.3, Y42G9A.2, Y42G9A.3, Y42H9AR.1, Y42H9AR.2, Y42H9AR.5, Y42H9B.3, Y43B11AL.1, Y43C5A.2, Y43C5A.3, Y43C5A.4, Y43C5B.2, Y43C5B.3, Y43D4A.1, Y43D4A.2, Y43D4A.3, Y43D4A.4, Y43D4A.5, Y43D4A.6, Y43E12A.2, Y43E12A.3, Y43F11A.1, Y43F11A.4, Y43F4A.4, Y43F4B.10,
Y43F8A.2, Y43F8B.1, Y43F8B.10, Y43F8B.11, Y43F8B.14, Y43F8B.15, Y43F8B.17, Y43F8B.2, Y43F8B.20, Y43F8B.22, Y43F8B.23, Y43F8B.24, Y43F8B.25, Y43F8B.28, Y43F8B.29, Y43F8B.3, Y43F8B.7, Y43F8B.9, Y43F8C.11, Y43F8C.13, Y43F8C.15, Y43F8C.16, Y43F8C.17, Y43F8C.18, Y43F8C.23,
Y43F8C.5, Y43F8C.6, Y43F8C.7, Y43F8C.9, Y43H11AL.1, Y44A6B.3, Y44A6C.1, Y44A6D.1, Y44A6D.3, Y44A6D.5, Y44A6D.6, Y44A6D.7, Y44E3A.1, Y44F5A.1, Y45F10A.7, Y45F10B.12, Y45F10B.13, Y45F10B.15, Y45F10B.59, Y45F10C.1, Y45F10C.4, Y45F10C.6, Y45F10D.14, Y45F10D.15, Y45F10D.6,
Y45F3A.1, Y45F3A.5, Y45F3A.8, Y45F3A.9, Y45G12B.2, Y45G12C.1, Y45G12C.10, Y45G12C.11, Y45G12C.16, Y45G12C.4, Y45G5AL.1, Y45G5AM.3, Y45G5AM.4, Y45G5AM.7, Y46B2A.3, Y46C8AL.11, Y46D2A.1, Y46D2A.2, Y46D2A.3, Y46E12A.3, Y46E12BL.2, Y46G5A.14, Y46G5A.18, Y46G5A.20, Y46G5A.22,
Y46G5A.28, Y46G5A.29, Y46G5A.34, Y46G5A.36, Y46G5A.38, Y46G5A.39, Y46G5A.7, Y46G5A.8, Y46H3C.4, Y46H3C.5, Y46H3C.6, Y46H3C.7, Y46H3D.1, Y46H3D.8, Y47A7.2, Y47C4A.1, Y47D3A.1, Y47D3A.13, Y47D3A.14, Y47D3A.20, Y47D3A.21, Y47D3A.32, Y47D3A.5, Y47D3B.3, Y47D7A.11,
Y47D7A.3, Y47D7A.6, Y47D7A.9, Y47D9A.4, Y47D9A.5, Y47G6A.13, Y47G6A.14, Y47G6A.15, Y47G6A.18, Y47G6A.21, Y47G6A.22, Y47G6A.25, Y47G6A.26, Y47G6A.29, Y47G6A.3, Y47G6A.31, Y47G6A.32, Y47G6A.5, Y47G6A.7, Y47G6A.9, Y47G7B.2, Y47H10A.2, Y47H10A.3, Y47H10A.4, Y47H10A.5,
Y47H9A.1, Y47H9B.2, Y47H9C.1, Y47H9C.12, Y47H9C.15, Y47H9C.8, Y47H9C.9, Y48A5A.3, Y48A6B.10, Y48A6B.3, Y48A6B.8, Y48A6C.4, Y48A6C.6, Y48A6C.8, Y48B6A.10, Y48B6A.13, Y48B6A.5, Y48C3A.1, Y48C3A.18, Y48C3A.20, Y48C3A.5, Y48D7A.1, Y48E1B.3, Y48E1B.8, Y48E1C.1,
Y48E1C.2, Y48E1C.4, Y48G10A.1, Y48G10A.2, Y48G10A.6, Y48G1A.1, Y48G1A.2, Y48G1BL.6, Y48G1BL.7, Y48G1BM.7, Y48G1BR.1, Y48G1C.11, Y48G1C.12, Y48G1C.13, Y48G1C.7, Y48G1C.8, Y48G8AL.12, Y48G8AL.15, Y48G8AL.7, Y48G8AR.3, Y48G9A.11, Y48G9A.6, Y48G9A.7, Y48G9A.9, Y49A10A.2,
Y49A3A.4, Y49E10.10, Y49E10.16, Y49E10.18, Y49E10.21, Y49E10.25, Y49E10.27, Y49E10.29, Y49E10.30, Y49E10.4, Y49F6A.5, Y49F6B.13, Y49F6B.2, Y49F6B.8, Y49F6B.9, Y49F6C.2, Y49F6C.6, Y49F6C.8, Y49G5A.1, Y4C6A.1, Y4C6A.3, Y4C6A.4, Y4C6B.1, Y4C6B.2, Y4C6B.3,
Y4C6B.4, Y4C6B.7, Y50C1A.2, Y50D4A.1, Y50D4A.3, Y50D4A.4, Y50D4A.5, Y50D4B.1, Y50D4B.2, Y50D4B.6, Y50D4B.7, Y50D4C.2, Y50D4C.6, Y50D7A.11, Y50D7A.13, Y50D7A.8, Y50E8A.1, Y50E8A.10, Y50E8A.12, Y50E8A.2, Y50E8A.5, Y50F7A.2, Y51A2A.12, Y51A2A.16, Y51A2A.5,
Y51A2B.16, Y51A2B.2, Y51A2B.4, Y51A2B.5, Y51A2B.6, Y51A2B.8, Y51A2B.9, Y51A2D.1, Y51A2D.13, Y51A2D.18, Y51A2D.21, Y51A2D.8, Y51B9A.5, Y51B9A.6, Y51B9A.7, Y51B9A.9, Y51F10.3, Y51F10.4, Y51H4A.1, Y51H4A.13, Y51H4A.16, Y51H4A.21, Y51H4A.22, Y51H4A.23, Y51H4A.25,
Y51H4A.5, Y51H4A.6, Y51H4A.8, Y51H4A.935, Y51H4A.936, Y51H4A.937, Y51H4A.938, Y51H7BR.4, Y51H7BR.7, Y51H7BR.8, Y51H7C.1, Y51H7C.10, Y51H7C.12, Y51H7C.13, Y51H7C.3, Y51H7C.7, Y51H7C.8, Y51H7C.9, Y52B11A.10, Y52B11A.12, Y52B11A.19, Y52B11A.20, Y52B11A.3, Y52B11A.4, Y52B11A.8,
Y52B11B.1, Y52D5A.1, Y52D5A.2, Y52E8A.1, Y52E8A.2, Y52E8A.6, Y53C10A.10, Y53C10A.15, Y53C10A.6, Y53C12A.10, Y53C12A.11, Y53C12A.3, Y53C12A.6, Y53C12A.7, Y53C12A.8, Y53C12B.1, Y53C12B.7, Y53F4A.2, Y53F4B.1, Y53F4B.10, Y53F4B.12, Y53F4B.14, Y53F4B.16, Y53F4B.17, Y53F4B.18,
Y53F4B.19, Y53F4B.23, Y53F4B.24, Y53F4B.27, Y53F4B.36, Y53F4B.39, Y53F4B.43, Y53F4B.5, Y53F4B.62, Y53G8AL.3, Y53G8AL.4, Y53G8AM.6, Y53G8AM.7, Y53G8AR.5, Y53G8AR.6, Y53G8AR.8, Y53G8AR.9, Y53G8B.2, Y53G8B.3, Y53H1A.7, Y53H1B.4, Y53H1C.3, Y54C5A.1, Y54E10A.10, Y54E10A.11,
Y54E10A.13, Y54E10A.17, Y54E10A.6, Y54E10BL.1, Y54E10BL.3, Y54E10BR.2, Y54E2A.10, Y54E2A.4, Y54E2A.5, Y54E2A.7, Y54E2A.8, Y54E2A.9, Y54E5A.2, Y54E5A.5, Y54E5A.8, Y54E5B.2, Y54F10AL.1, Y54F10AM.11, Y54F10AM.6, Y54F10AM.8, Y54F10AR.1, Y54F10AR.2, Y54F10BM.13, Y54F10BM.20, Y54F10BM.3,
Y54F10BM.6, Y54G11A.1, Y54G11A.14, Y54G11A.17, Y54G11A.2, Y54G11A.3, Y54G11A.4, Y54G11A.9, Y54G2A.10, Y54G2A.11, Y54G2A.12, Y54G2A.16, Y54G2A.18, Y54G2A.19, Y54G2A.20, Y54G2A.21, Y54G2A.26, Y54G2A.27, Y54G2A.32, Y54G2A.36, Y54G2A.38, Y54G2A.40, Y54G2A.41, Y54G2A.42, Y54G2A.44,
Y54G2A.45, Y54G2A.48, Y54G2A.49, Y54G2A.50, Y54G2A.52, Y54G2A.57, Y54G2A.72, Y54G2A.73, Y54G9A.5, Y54G9A.7, Y54G9A.9, Y54H5A.2, Y55B1AL.1, Y55B1AR.3, Y55B1AR.4, Y55B1BR.5, Y55D5A.1, Y55D5A.2, Y55D5A.3, Y55D5A.4, Y55F3AM.11, Y55F3AM.13, Y55F3AM.21, Y55F3AM.5, Y55F3AR.2,
Y55F3BL.4, Y55F3BR.1, Y55F3BR.10, Y55F3BR.11, Y55F3C.10, Y55F3C.13, Y55F3C.4, Y55F3C.9, Y56A3A.16, Y56A3A.2, Y56A3A.22, Y56A3A.28, Y56A3A.30, Y56A3A.33, Y56A3A.7, Y57A10A.13, Y57A10A.14, Y57A10A.2, Y57A10A.24, Y57A10A.27, Y57A10A.29, Y57A10A.3, Y57A10A.31, Y57A10A.4, Y57A10A.5,
Y57A10A.7, Y57A10B.2, Y57A10B.6, Y57A10B.7, Y57A10C.1, Y57A10C.10, Y57A10C.11, Y57A10C.8, Y57A10C.9, Y57E12AL.1, Y57E12AL.2, Y57E12AL.6, Y57E12AR.1, Y57E12B.1, Y57E12B.10, Y57E12B.4, Y57G11A.4, Y57G11A.5, Y57G11B.2, Y57G11B.3, Y57G11B.5, Y57G11B.6, Y57G11C.1130, Y57G11C.1131, Y57G11C.1142,
Y57G11C.1143, Y57G11C.1144, Y57G11C.14, Y57G11C.18, Y57G11C.20, Y57G11C.23, Y57G11C.3, Y57G11C.30, Y57G11C.31, Y57G11C.33, Y57G11C.36, Y57G11C.40, Y57G11C.41, Y57G11C.43, Y57G11C.46, Y57G11C.48, Y57G11C.499, Y57G11C.5, Y57G11C.51, Y57G11C.8, Y57G7A.1, Y57G7A.11, Y57G7A.2, Y57G7A.5, Y57G7A.6,
Y57G7A.8, Y58A7A.1, Y58A7A.2, Y58A7A.3, Y58A7A.4, Y58A7A.5, Y59A8B.12, Y59A8B.19, Y59A8B.21, Y59A8B.24, Y59A8B.26, Y59A8B.8, Y59C2A.2, Y59C2A.3, Y59E1B.1, Y59E1B.2, Y59E9AL.36, Y59E9AL.5, Y59E9AR.1, Y59E9AR.10, Y59E9AR.2, Y59E9AR.7, Y59E9AR.8, Y59E9AR.9, Y59H11AM.1,
Y59H11AM.4, Y59H11AR.3, Y59H11AR.4, Y5F2A.3, Y5F2A.4, Y5H2A.1, Y5H2B.3, Y60A3A.16, Y60A3A.19, Y60A3A.21, Y60A3A.23, Y60A3A.24, Y60A3A.25, Y60A3A.8, Y60A9.1, Y60A9.3, Y60C6A.1, Y60C6A.2, Y61A9LA.1, Y61A9LA.10, Y61A9LA.12, Y61A9LA.3, Y61A9LA.4, Y62E10A.13, Y62E10A.19,
Y62E10A.20, Y62E10A.3, Y62E10A.6, Y62F5A.10, Y62F5A.12, Y62F5A.9, Y62H9A.1, Y62H9A.10, Y62H9A.11, Y62H9A.12, Y62H9A.13, Y62H9A.14, Y62H9A.2, Y62H9A.3, Y62H9A.4, Y62H9A.7, Y62H9A.8, Y64G10A.1, Y64G10A.10, Y64G10A.2, Y64G10A.7, Y64H9A.2, Y65A5A.1, Y65A5A.2, Y65A5A.24,
Y65B4A.2, Y65B4A.4, Y65B4A.7, Y65B4A.8, Y65B4A.9, Y65B4BL.3, Y65B4BL.4, Y65B4BL.6, Y65B4BL.7, Y65B4BR.1, Y66A7A.7, Y66C5A.1, Y66C5A.2, Y66D12A.1, Y66D12A.10, Y66D12A.11, Y66D12A.13, Y66D12A.16, Y66D12A.19, Y66D12A.21, Y66D12A.24, Y66D12A.30, Y66D12A.7, Y66H1A.5, Y67A10A.11,
Y67A10A.15, Y67A10A.2, Y67A10A.7, Y67A6A.1, Y67D2.2, Y67D2.5, Y67D8B.1, Y67D8B.2, Y67D8B.3, Y67D8C.1, Y67D8C.4, Y67D8C.6, Y67D8C.9, Y67H2A.10, Y67H2A.2, Y68A4A.10, Y68A4A.13, Y69A2AL.2, Y69A2AR.1, Y69A2AR.14, Y69A2AR.16, Y69A2AR.18, Y69A2AR.22, Y69A2AR.24, Y69A2AR.27,
Y69A2AR.28, Y69A2AR.32, Y69E1A.1, Y69E1A.3, Y69E1A.4, Y69E1A.8, Y69F12A.1, Y69H2.1, Y69H2.10, Y69H2.15, Y69H2.17, Y69H2.9, Y6B3B.1, Y6B3B.3, Y6B3B.7, Y6B3B.9, Y6D1A.1, Y6D1A.2, Y6E2A.1, Y6E2A.10, Y6E2A.4, Y6E2A.5, Y6E2A.7, Y6G8.14, Y6G8.2,
Y6G8.5, Y6G8.6, Y6G8.8, Y6G8.9, Y70C5A.2, Y70C5A.3, Y70C5A.4, Y70C5B.1, Y70C5B.2, Y70C5C.1, Y70G10A.3, Y71A12B.11, Y71A12B.12, Y71A12B.15, Y71A12B.23, Y71A12B.25, Y71A12C.2, Y71F9AL.10, Y71F9AL.11, Y71F9AL.12, Y71F9AL.6, Y71F9AL.7, Y71F9AL.8, Y71F9AM.8, Y71F9AR.2,
Y71F9AR.4, Y71F9B.13, Y71F9B.15, Y71F9B.6, Y71F9B.9, Y71G10AR.4, Y71G12A.4, Y71G12B.10, Y71G12B.13, Y71G12B.17, Y71G12B.18, Y71G12B.2, Y71G12B.22, Y71G12B.25, Y71G12B.27, Y71G12B.28, Y71G12B.30, Y71G12B.32, Y71G12B.35, Y71G12B.38, Y71G12B.5, Y71G12B.7, Y71H2AL.2, Y71H2AM.1, Y71H2AM.11,
Y71H2AM.12, Y71H2AM.14, Y71H2AM.25, Y71H2AM.3, Y71H2AM.6, Y71H2B.11, Y71H2B.2, Y71H2B.4, Y71H2B.5, Y71H2B.8, Y72A10A.1, Y73B3A.13, Y73B3A.16, Y73B3A.18, Y73B3A.4, Y73B3A.7, Y73B3A.8, Y73B3B.1, Y73B6A.1, Y73B6A.2, Y73B6A.3, Y73B6A.6, Y73B6BL.12, Y73B6BL.14, Y73B6BL.20,
Y73B6BL.22, Y73B6BL.23, Y73B6BL.27, Y73B6BL.28, Y73B6BL.288, Y73B6BL.29, Y73B6BL.31, Y73B6BL.37, Y73B6BL.44, Y73B6BL.45, Y73C8B.1, Y73C8B.2, Y73C8B.3, Y73C8B.5, Y73C8C.10, Y73C8C.12, Y73C8C.3, Y73C8C.4, Y73C8C.8, Y73E7A.1, Y73E7A.3, Y73E7A.5, Y73E7A.6, Y73E7A.8, Y73F4A.1,
Y73F4A.2, Y73F4A.3, Y73F8A.1159, Y73F8A.12, Y73F8A.13, Y73F8A.14, Y73F8A.15, Y73F8A.20, Y73F8A.22, Y73F8A.23, Y73F8A.26, Y73F8A.32, Y73F8A.33, Y73F8A.35, Y73F8A.36, Y74C10AL.2, Y74C10AR.2, Y75B12B.1, Y75B12B.10, Y75B12B.11, Y75B12B.13, Y75B12B.8, Y75B7B.1, Y75B7B.2, Y75B8A.13,
Y75B8A.18, Y75B8A.19, Y75B8A.23, Y75B8A.31, Y75B8A.32, Y75B8A.33, Y75B8A.34, Y75B8A.37, Y75B8A.39, Y75B8A.44, Y75B8A.7, Y75B8A.8, Y75D11A.1, Y75D11A.2, Y75D11A.3, Y75D11A.6, Y76A2B.4, Y76B12C.4, Y76B12C.6, Y76B12C.9, Y76G2A.2, Y77E11A.12, Y77E11A.16, Y77E11A.3, Y77E11A.7,
Y79H2A.12, Y79H2A.2, Y79H2A.3, Y79H2A.4, Y7A5A.13, Y7A5A.2, Y7A5A.20, Y7A5A.3, Y7A5A.5, Y7A5A.6, Y7A5A.8, Y7A5A.9, Y7A9A.1, Y80D3A.16, Y80D3A.8, Y80D4G.1, Y81B9A.2, Y81B9A.3, Y81B9A.4, Y81G3A.1, Y81G3A.2, Y81G3A.4, Y81G3A.6, Y82E9BL.1, Y82E9BL.18,
Y82E9BL.19, Y82E9BL.2, Y82E9BL.3, Y82E9BL.5, Y82E9BL.6, Y82E9BR.1, Y82E9BR.10, Y82E9BR.17, Y82E9BR.18, Y82E9BR.19, Y82E9BR.2, Y82E9BR.22, Y82E9BR.3, Y82E9BR.5, Y82E9BR.6, Y82E9BR.7, Y82E9BR.8, Y82E9BR.9, Y87G2A.13, Y87G2A.16, Y87G2A.19, Y87G2A.2, Y87G2A.20, Y8A9A.2, Y8A9A.3,
Y8A9A.4, Y92H12A.2, Y92H12A.3, Y92H12A.5, Y92H12BL.1, Y92H12BL.4, Y92H12BM.1, Y92H12BR.2, Y92H12BR.3, Y92H12BR.4, Y92H12BR.7, Y94H6A.12, Y94H6A.2, Y94H6A.3, Y94H6A.5, Y95B8A.2, Y95B8A.4, Y95B8A.6, Y95D11A.1, Y95D11A.3, Y97E10AL.1, Y97E10AR.2, Y97E10AR.3, Y97E10AR.4, Y97E10AR.6,
Y97E10AR.8, Y97E10C.1, Y9C12A.1, Y9C2UA.2, Y9C9A.16, Y9C9A.17, Y9C9A.5, Y9C9A.8, yap-1, yars-1, yif-1, yju-2, ykt-6, ymel-1, yop-1, ythc-2, zag-1, zak-1, ZC101.1, ZC116.1, ZC13.1, ZC13.10, ZC132.2, ZC132.3, ZC15.10,
ZC15.3, ZC15.5, ZC155.2, ZC155.4, ZC168.2, ZC178.2, ZC190.10, ZC190.2, ZC190.5, ZC190.6, ZC190.7, ZC190.8, ZC190.9, ZC196.2, ZC196.3, ZC196.4, ZC196.5, ZC196.9, ZC204.13, ZC204.14, ZC204.17, ZC204.6, ZC21.10, ZC21.6, ZC21.8,
ZC21.9, ZC239.13, ZC239.14, ZC239.15, ZC239.16, ZC239.17, ZC239.20, ZC239.21, ZC239.22, ZC239.4, ZC239.5, ZC239.6, ZC247.1, ZC250.2, ZC250.4, ZC250.5, ZC262.1, ZC262.2, ZC262.4, ZC262.5, ZC266.1, ZC317.2, ZC317.6, ZC317.7, ZC328.5,
ZC334.13, ZC334.7, ZC373.2, ZC373.3, ZC373.5, ZC376.8, ZC395.11, ZC395.4, ZC404.1, ZC404.15, ZC404.16, ZC404.2, ZC412.10, ZC412.3, ZC412.5, ZC412.8, ZC412.9, ZC416.2, ZC434.10, ZC434.4, ZC434.8, ZC434.9, ZC443.1, ZC443.7, ZC449.1,
ZC449.2, ZC449.4, ZC449.5, ZC449.7, ZC449.8, ZC455.1, ZC477.10, ZC477.2, ZC477.3, ZC487.1, ZC487.2, ZC487.3, ZC504.1, ZC506.1, ZC513.1, ZC513.14, ZC513.2, ZC518.4, ZC53.1, ZC53.2, ZC53.4, ZC581.10, ZC581.2, ZC581.3, ZC581.7,
ZC581.9, ZC8.6, ZC84.1, ZC84.6, ZC84.7, zeel-1, zen-4, zer-1, zfh-2, zfp-1, zfp-2, zfp-3, zfr-1, zfyv-19, zhit-1, zhit-2, zhit-3, zhp-1, zhp-2, zhp-3, zig-1, zig-10, zig-11, zig-12, zig-13,
zig-3, zig-5, zig-6, zig-7, zig-8, zig-9, zim-2, zim-3, zip-1, zip-10, zip-11, zip-2, zip-3, zip-4, zip-5, zip-6, zipt-1, zipt-11, zipt-13, zipt-15, zipt-17, zipt-2.2, zipt-2.3, zipt-2.4, zipt-3,
zipt-7.1, zipt-7.2, zipt-9, ZK1010.10, ZK1010.2, ZK1010.5, ZK1010.6, ZK1010.8, ZK1025.2, ZK1025.8, ZK1037.6, ZK105.1, ZK105.11, ZK105.3, ZK105.5, ZK105.6, ZK105.8, ZK1053.1, ZK1053.2, ZK1053.3, ZK1053.4, ZK1053.6, ZK1053.7, ZK1055.2, ZK1055.3,
ZK1055.4, ZK1055.5, ZK1055.6, ZK1055.7, ZK1058.3, ZK1058.9, ZK1067.3, ZK1086.2, ZK1086.3, ZK1098.11, ZK1098.12, ZK1098.2, ZK1098.3, ZK1098.6, ZK1098.9, ZK112.3, ZK112.5, ZK1127.12, ZK1127.13, ZK1127.3, ZK1127.4, ZK1127.5, ZK1128.3, ZK1128.7, ZK1193.3,
ZK1193.4, ZK121.2, ZK1225.1, ZK1225.2, ZK1225.4, ZK1225.5, ZK1236.1, ZK1236.5, ZK1236.9, ZK1240.11, ZK1240.2, ZK1240.4, ZK1240.5, ZK1240.6, ZK1240.9, ZK1248.11, ZK1248.15, ZK1248.17, ZK1248.19, ZK1248.20, ZK1248.4, ZK1251.3, ZK1290.1, ZK1290.10, ZK1290.13,
ZK1290.14, ZK1290.15, ZK1290.7, ZK1307.1, ZK1307.2, ZK1307.3, ZK1307.4, ZK1307.7, ZK1307.8, ZK1307.9, ZK1320.11, ZK1320.13, ZK1320.2, ZK1320.3, ZK1320.5, ZK1320.7, ZK1320.9, ZK1321.1, ZK1321.4, ZK154.1, ZK154.5, ZK154.6, ZK177.1, ZK177.2, ZK177.3,
ZK180.5, ZK180.6, ZK180.8, ZK185.2, ZK185.3, ZK185.4, ZK185.5, ZK218.11, ZK218.3, ZK218.4, ZK218.5, ZK218.7, ZK218.8, ZK228.10, ZK228.13, ZK228.3, ZK262.19, ZK262.2, ZK262.4, ZK265.7, ZK285.2, ZK287.1, ZK287.7, ZK287.9, ZK328.6,
ZK353.10, ZK353.2, ZK353.3, ZK353.4, ZK353.5, ZK353.9, ZK354.2, ZK354.3, ZK354.6, ZK354.7, ZK354.8, ZK354.9, ZK355.3, ZK355.8, ZK380.4, ZK380.5, ZK381.58, ZK39.10, ZK402.5, ZK418.10, ZK418.11, ZK418.13, ZK418.2, ZK418.5, ZK418.6,
ZK418.7, ZK430.5, ZK470.14, ZK470.2, ZK470.6, ZK484.3, ZK484.6, ZK484.7, ZK507.1, ZK507.3, ZK512.1, ZK512.10, ZK512.11, ZK512.2, ZK512.4, ZK512.7, ZK512.8, ZK524.4, ZK54.3, ZK546.19, ZK546.2, ZK546.3, ZK546.4, ZK546.5, ZK546.7,
ZK550.6, ZK563.2, ZK563.7, ZK593.2, ZK593.9, ZK596.2, ZK6.8, ZK616.1, ZK616.2, ZK616.3, ZK616.5, ZK616.61, ZK616.8, ZK622.1, ZK622.4, ZK632.10, ZK632.11, ZK632.12, ZK632.14, ZK632.2, ZK632.4, ZK637.12, ZK637.14, ZK637.15, ZK637.4,
ZK643.2, ZK643.5, ZK643.6, ZK643.7, ZK652.8, ZK662.2, ZK662.5, ZK662.6, ZK666.1, ZK666.11, ZK666.12, ZK666.14, ZK666.15, ZK666.2, ZK666.4, ZK666.8, ZK669.3, ZK669.5, ZK673.11, ZK673.2, ZK673.4, ZK673.5, ZK673.6, ZK675.4, ZK678.3,
ZK682.7, ZK686.1, ZK686.2, ZK686.3, ZK686.5, ZK686.6, ZK688.1, ZK688.10, ZK688.11, ZK688.4, ZK688.5, ZK688.7, ZK688.9, ZK697.1, ZK697.3, ZK697.8, ZK721.3, ZK721.4, ZK742.3, ZK742.4, ZK742.6, ZK757.1, ZK757.10, ZK757.2, ZK783.3,
ZK783.6, ZK783.7, ZK792.4, ZK792.5, ZK792.7, ZK795.2, ZK795.3, ZK809.5, ZK809.8, ZK809.9, ZK813.1, ZK813.3, ZK813.4, ZK813.5, ZK813.6, ZK813.7, ZK816.1, ZK822.1, ZK822.9, ZK829.1, ZK829.7, ZK836.3, ZK84.2, ZK84.4, ZK849.1,
ZK849.6, ZK856.11, ZK856.14, ZK856.16, ZK856.18, ZK856.4, ZK856.5, ZK856.7, ZK858.2, ZK858.5, ZK858.6, ZK858.8, ZK863.1, ZK863.8, ZK892.3, ZK892.4, ZK892.6, ZK896.1, ZK896.4, ZK896.5, ZK897.10, ZK899.1, ZK899.2, ZK899.3, ZK899.5,
ZK899.6, ZK899.7, ZK909.3, ZK909.6, ZK909.7, ZK930.2, ZK930.4, ZK930.5, ZK930.6, ZK930.7, ZK938.1, ZK938.3, ZK945.6, ZK945.7, ZK945.8, ZK973.1, ZK973.11, ZK973.4, ZK973.8, ZK994.1, ZK994.6, zmp-1, zmp-3, zmp-4, zmp-5,
zmp-6, znf-207, znf-236, znf-474, znf-598, znf-622, znf-782, znfx-1, ztf-1, ztf-11, ztf-13, ztf-14, ztf-15, ztf-17, ztf-18, ztf-2, ztf-20, ztf-22, ztf-23, ztf-26, ztf-28, ztf-3, ztf-31, ztf-6, ztf-8,
ztf-9, zwl-1, zyg-1, zyg-11, zyg-9, zyx-1, zzz-1
